Compound: CARVOTROLINE
Species: Homo sapiens
Database: Probes & Drugs

Targets (4):
- DRD2 (dopamine receptor D2): biochemical pActivity 6.96
- HTR2A (5-hydroxytryptamine receptor 2A): biochemical pActivity 6.68
- HTR2B (5-hydroxytryptamine receptor 2B): biochemical pActivity 6.68
- HTR2C (5-hydroxytryptamine receptor 2C): biochemical pActivity 6.68
